Set: regulation of cytoskeleton organization (GO:0051493)
Species: Drosophila melanogaster
Database: FlyEnrichr library GO Biological Process 2018
Set type: genes annotated to a Gene Ontology biological process

Genes (32):
- Rho1 (Rho1)
- pav (pavarotti)
- Abi (Abelson interacting protein)
- RhoL (Rho-like)
- ena (enabled)
- IKKepsilon (I-kappaB kinase epsilon)
- conu (conundrum)
- sti (sticky)
- sigmar (salivary glands marred)
- lilli (lilliputian)
- spir (spire)
- Moe (Moesin)
- tum (tumbleweed)
- sgg (shaggy)
- Cp190 (Centrosomal protein 190kD)
- Lst8 (Lst8)
- Rok (Rho kinase)
- shi (shibire)
- Crk (Crk oncogene)
- stai (stathmin)
- jar (jaguar)
- Cdc42 (Cell division cycle 42)
- cher (cheerio)
- RhoGAP92B (Rho GTPase activating protein at 92B)
- Lrrk (Leucine-rich repeat kinase)
- step (steppke)
- TBPH (TAR DNA-binding protein-43 homolog)
- rictor (rapamycin-insensitive companion of Tor)
- Tsc1 (Tsc1)
- sqh (spaghetti squash)
- ed (echinoid)
- sstn (stepping stone)
